Organism: Homo sapiens
Source: miEAA, NPInter mature

microRNAs (51):
hsa-miR-100-3p, hsa-miR-106b-3p, hsa-miR-1202, hsa-miR-125b-2-3p, hsa-miR-135a-5p, hsa-miR-135b-3p, hsa-miR-138-2-3p, hsa-miR-15a-3p, hsa-miR-15b-3p, hsa-miR-16-1-3p, hsa-miR-1827, hsa-miR-188-3p, hsa-miR-1915-3p, hsa-miR-193b-3p, hsa-miR-195-3p, hsa-miR-2110, hsa-miR-2117, hsa-miR-218-2-3p, hsa-miR-2278, hsa-miR-3115, hsa-miR-3117-3p, hsa-miR-3194-5p, hsa-miR-323a-3p, hsa-miR-326, hsa-miR-424-3p,
hsa-miR-4255, hsa-miR-4271, hsa-miR-4273, hsa-miR-4297, hsa-miR-4318, hsa-miR-497-3p, hsa-miR-513b-5p, hsa-miR-515-3p, hsa-miR-516a-3p, hsa-miR-518c-3p, hsa-miR-518d-3p, hsa-miR-518e-3p, hsa-miR-518f-3p, hsa-miR-519a-3p, hsa-miR-519b-3p, hsa-miR-519c-3p, hsa-miR-519e-3p, hsa-miR-520a-3p, hsa-miR-520c-3p, hsa-miR-522-3p, hsa-miR-523-3p, hsa-miR-525-3p, hsa-miR-526a-5p, hsa-miR-596, hsa-miR-601,
hsa-miR-764

microRNA set: DPH1
